microRNA set: macromolecule biosynthetic process (GO:0009059)
Species: Mus musculus
Database: miEAA, GO Annotations indirect mature

microRNAs (13):
- mmu-miR-532-3p
- mmu-miR-340-5p
- mmu-miR-5127
- mmu-miR-150-5p
- mmu-let-7b-5p
- mmu-miR-24-3p
- mmu-miR-19b-3p
- mmu-miR-1195
- mmu-miR-30e-5p
- mmu-miR-3106-5p
- mmu-miR-546
- mmu-miR-3089-5p
- mmu-miR-3092-3p
